Set: Empty sella syndrome
Species: Homo sapiens
Database: Enrichr library Rare Diseases AutoRIF ARCHS4 Predictions
Set type: genes associated with a disease
Resource: https://amp.pharm.mssm.edu/geneshot/

Genes (200):
F9, CYP4F2, CYP2E1, TMPRSS6, CYP2D6, A1BG, MTND4P20, NINJ1, FCGRT, ACSM5, SLCO1B1, CFB, SERPING1, SERPIND1, EMILIN2, F2, HPR, TJP2, C5, C8A, ASGR2, XXBAC-BPG116M5.17, A2M, FGG, DAPK1,
EHHADH, KCNQ1, ITIH3, SLC15A3, C1R, C4A, CYP2C9, CFHR3, SDC2, TF, CPN2, FLVCR2, H6PD, FGFR4, FGL1, ASGR1, SPSB1, CFHR2, SERPINA1, ALDH4A1, AMBP, UROC1, ANGPTL3, PFKFB3, ADH6,
ORM2, SDS, MBL2, MST1, PGLYRP2, HPX, ADH1B, INSIG1, GCKR, FTL, PXDC1, DPYS, FGA, GLYAT, TMEM37, MMP19, ZFYVE26, HSD17B6, CTSB, RAB20, FTCD, SERPINF2, FURIN, TMT1A, TMED5,
C4B, HPD, HNF4A, ACSM2B, CYP2C8, TAT, HPN, ABCG8, ACOX2, CPB2, MAT1A, C1S, PCK2, ABCG5, SELENOP, HNMT, ANGPTL8, PAH, CYB5A, CREG1, POR, ITIH4, SLC22A1, APOC2, SEMA4G,
SLC22A7, NR1H3, SEC16B, SLC38A3, G6PC1, ADH1A, LILRB4, SIGLEC1, VTN, APOC1, APOC3, F7, LGMN, HGFAC, C6, MST1L, C3P1, NR1I2, ANG, MST1P2, GYS2, HK2, FMO5, ARHGEF10L, CYP4A11,
GLYCTK, C4BPA, ABCB4, CFHR5, TSHR, TNS3, MGAT1, ORM1, CEBPA, MAN2B1, FGB, GJB1, ACSM2A, APOC4-APOC2, C9, CTSZ, BHMT2, CYP8B1, A1CF, CFI, NAGLU, C2, PCK1, AGT, PROC,
SLC39A14, ENTPD5, PRODH2, PIPOX, ABCC6, SARDH, UGT2B7, MLXIPL, RBP4, APOA5, IYD, SLC2A2, ALB, SAA4, PLG, NR1H4, NECTIN2, MTARC2, KNG1, CYP27A1, APOF, HGD, RAB7B, ITIH1, UGT2B10,
RRBP1, SERPINA4, GRN, C8B, DRAM1, HAO1, SLCO2B1, F11, RARRES2, INHBC, OSGIN1, FNIP2, AFM, ITIH2, AGXT, SLC25A47, ICAM1, ARG1, LAMP1, C1QC, ADH4, SRC, APOH, GNS, LILRB5
